Organism: Homo sapiens
Source: DisGeNET, all sources
Class: Disease or Syndrome

Score below 0.1, mostly text-mined (23):
CRP, FCGR1A, TCF21, CORO7, ALB, AMBP, IL4, IL10, IMPA1, MAP6, MTAP, MT-CO1, NT5E, PIP, PTGER3, PTGS1, TLR4, BRAP, PPP6R2, CNPY2, SLC17A5, IL22, OCLN

Disease: Abdominal Infection
UMLS: C1112209
